# StemCell_Lottaz10_31genes

Organism: Homo sapiens
Source: GeneSigDB
Tissue: Stem Cell
Study organism: Human
Platform: affy_U133A
Source paper: PMID 20145155, Table31

Table 3. Selection of differentially regulated genes between aNSC (adult neural stem cell) lines and type II GBM (Glioblastoma multiforme) CSC (cancer stem cell) lines

Genes (31):
MOG CKS2 OAZ1 FAIM2 IDH3A MAG CYCS SUMO4 SNORA67 PDIA6 TRA2B MBP SNCA TGFB2 OLIG2 SDHD NCAM1 MYCBP CDK2AP1 SUMO1 RPL36 EIF2AK1 EIF3M RPL18A CDK4
GABBR1 EEF2 COX7B COXFA4 RPS21 FGFR2
